Factor: ATM (ATM serine/threonine kinase)
Species: Homo sapiens
Database: ChIP-Atlas target genes
Method: ChIP-seq peaks within 1 kb of the transcription start site, averaged over public experiments; at most 1,000 genes are listed

Genes ranked by mean peak score (44):
ATP5MC1, ETV4, PSMB5, HGD, CRLS1, CWC25, PER2, TICRR, IGF2R, AKR1C1, TXNIP, TTC31, ADRM1, SLC7A6, TOP1, TK1, PEAK1, HMG20A, PNN, ZNFX1, TRIB1, AHSG, SHANK2, NFX1, HPCAL1,
TMEM114, ASGR2, FASTKD2, ESPNL, RASD2, TNFSF4, TP53, CXCL8, PINK1, IGF1R, SOD2, BMI1, NOS3, CFLAR, MYC, EPHB1, DDIT4, CCNA2, ATG4C
